Organism: Canis lupus familiaris
Source: Gene Ontology annotations
Aspect: molecular function
Evidence codes: IBA biological aspect of ancestor; IEA electronic annotation

Genes annotated directly (3):
- AP1AR: enables, IEA; IBA
- LDLRAP1: enables, IEA
- RAB32 (RAB32, member RAS oncogene family): enables, IEA

GO term: AP-1 adaptor complex binding
Binding to an AP-1 adaptor complex. The AP-1 adaptor complex is a heterotetrameric AP-type membrane coat adaptor complex that consists of beta1, gamma, mu1 and sigma1 subunits and links clathrin to the membrane surface of a vesicle. In at least humans, the AP-1 complex can be heterogeneric due to the existence of multiple subunit isoforms encoded by different genes (gamma1 and gamma2, mu1A and mu1B, and sigma1A, sigma1B and sigma1C).
Identifier: GO:0035650
Parent terms: is a protein-containing complex binding
